Organism: Homo sapiens
Source: Gene Ontology annotations
Aspect: biological process
Evidence codes: IBA biological aspect of ancestor; IDA direct assay; IEA electronic annotation; IEP expression pattern; IMP mutant phenotype; ISS sequence or structural similarity; TAS traceable author statement

Genes annotated directly (16):
- BAG3 (BAG cochaperone 3): involved in, IMP PMID:18006506
- BAK1 (BCL2 antagonist/killer 1): involved in, TAS PMID:22013210
- BAX (BCL2 associated X, apoptosis regulator): involved in, TAS PMID:22013210
- DAB2IP (DAB2 interacting protein): involved in, TAS PMID:22013210
- DAXX (death domain associated protein): involved in, IDA PMID:15016915
- ERN1 (endoplasmic reticulum to nucleus signaling 1): involved in, IDA PMID:19328063; IMP PMID:20625543; IMP PMID:21317875
- HSF1 (heat shock transcription factor 1): involved in, IDA PMID:15016915
- HSPA1A (heat shock protein family A (Hsp70) member 1A): involved in, IMP PMID:20625543
- HSPB8 (heat shock protein family B (small) member 8): involved in, IMP PMID:18006506; IEA; IBA
- OPTN (optineurin): involved in, IMP PMID:27534431
- PACRG (parkin coregulated): involved in, TAS PMID:14532270
- PRKN (parkin RBR E3 ubiquitin protein ligase): involved in, TAS PMID:18221368
- PTPN1 (protein tyrosine phosphatase non-receptor type 1): involved in, TAS PMID:22013210
- RHBDD1 (rhomboid domain containing 1): involved in, IEP PMID:22795130; ISS; IBA; IEA
- TM7SF3 (transmembrane 7 superfamily member 3): involved in, IMP PMID:27740623
- TMBIM6 (transmembrane BAX inhibitor motif containing 6): involved in, IDA PMID:19328063; IBA; IEA

Further genes annotated to more specific terms (63):
- AATF (apoptosis antagonizing transcription factor)
- ABCB10 (ATP binding cassette subfamily B member 10)
- AGR2 (anterior gradient 2, protein disulphide isomerase family member)
- AMFR (autocrine motility factor receptor)
- ASB11 (ankyrin repeat and SOCS box containing 11)
- ATF3 (activating transcription factor 3)
- ATF4 (activating transcription factor 4)
- ATF6 (activating transcription factor 6)
- ATF6B (activating transcription factor 6 beta)
- BHLHA15 (basic helix-loop-helix family member a15)
- CDK5RAP3 (CDK5 regulatory subunit associated protein 3)
- CREB3 (cAMP responsive element binding protein 3)
- CREB3L1 (cAMP responsive element binding protein 3 like 1)
- CREBZF (CREB/ATF bZIP transcription factor)
- CTH (cystathionine gamma-lyase)
- DDIT3 (DNA damage inducible transcript 3)
- DERL1 (derlin 1)
- DERL2 (derlin 2)
- DERL3 (derlin 3)
- DNAJC10 (DnaJ heat shock protein family (Hsp40) member C10)
- DNAJC3 (DnaJ heat shock protein family (Hsp40) member C3)
- EDEM2 (ER degradation enhancing alpha-mannosidase like protein 2)
- EDEM3 (ER degradation enhancing alpha-mannosidase like protein 3)
- EIF2AK3 (eukaryotic translation initiation factor 2 alpha kinase 3)
- EIF2S1 (eukaryotic translation initiation factor 2 subunit alpha)
- ERLEC1 (endoplasmic reticulum lectin 1)
- ERMP1 (endoplasmic reticulum metallopeptidase 1)
- ERN2 (endoplasmic reticulum to nucleus signaling 2)
- ERO1A (endoplasmic reticulum oxidoreductase 1 alpha)
- ERO1B (endoplasmic reticulum oxidoreductase 1 beta)
- HERPUD1 (homocysteine inducible ER protein with ubiquitin like domain 1)
- HERPUD2 (HERPUD family member 2)
- HSPA5 (heat shock protein family A (Hsp70) member 5)
- HSPD1 (heat shock protein family D (Hsp60) member 1)
- MANF (mesencephalic astrocyte derived neurotrophic factor)
- MBTPS1 (membrane bound transcription factor peptidase, site 1)
- MBTPS2 (membrane bound transcription factor peptidase, site 2)
- NFE2L2 (NFE2 like bZIP transcription factor 2)
- OS9 (OS9 endoplasmic reticulum lectin)
- PARP16 (poly(ADP-ribose) polymerase family member 16)
- PARP6 (poly(ADP-ribose) polymerase family member 6)
- PARP8 (poly(ADP-ribose) polymerase family member 8)
- PIAS2 (protein inhibitor of activated STAT 2)
- PRNP (prion protein (Kanno blood group))
- QRICH1 (glutamine rich 1)
- RHBDD2 (rhomboid domain containing 2)
- RNF7 (ring finger protein 7)
- RPAP2 (RNA polymerase II associated protein 2)
- RTCB (RNA 2',3'-cyclic phosphate and 5'-OH ligase)
- SELENOS (selenoprotein S)
- SERP1 (stress associated endoplasmic reticulum protein 1)
- SERP2 (stress associated endoplasmic reticulum protein family member 2)
- SIRT1 (sirtuin 1)
- STUB1 (STIP1 homology and U-box containing protein 1)
- TBL2 (transducin beta like 2)
- TMBIM4 (transmembrane BAX inhibitor motif containing 4)
- TMTC4 (transmembrane O-mannosyltransferase targeting cadherins 4)
- TSLIG1 (tRNA splicing ligase complex subunit 1)
- VAPB (VAMP associated protein B and C)
- VCP (valosin containing protein)
- WFS1 (wolframin ER transmembrane glycoprotein)
- XBP1 (X-box binding protein 1)
- YOD1 (YOD1 deubiquitinase)

GO term: cellular response to unfolded protein
Any process that results in a change in state or activity of a cell (in terms of movement, secretion, enzyme production, gene expression, etc.) as a result of an unfolded protein stimulus.
Identifier: GO:0034620
Parent terms: is a response to unfolded protein; is a cellular response to topologically incorrect protein
Child terms with annotated genes: endoplasmic reticulum unfolded protein response (64); mitochondrial unfolded protein response (2)
